Organism: Homo sapiens
Source: miEAA, GO Annotations indirect mature

microRNAs (74):
hsa-let-7b-5p, hsa-miR-103a-3p, hsa-miR-106a-5p, hsa-miR-106b-5p, hsa-miR-107, hsa-miR-124-3p, hsa-miR-1252-3p, hsa-miR-1252-5p, hsa-miR-142-5p, hsa-miR-15a-5p, hsa-miR-15b-5p, hsa-miR-16-5p, hsa-miR-17-5p, hsa-miR-183-5p, hsa-miR-1910-3p, hsa-miR-195-5p, hsa-miR-19a-3p, hsa-miR-19b-3p, hsa-miR-20a-5p, hsa-miR-20b-5p, hsa-miR-21-5p, hsa-miR-218-5p, hsa-miR-219b-3p, hsa-miR-222-3p, hsa-miR-23b-3p,
hsa-miR-2681-3p, hsa-miR-26b-5p, hsa-miR-298, hsa-miR-302b-5p, hsa-miR-302d-5p, hsa-miR-302f, hsa-miR-30c-5p, hsa-miR-31-3p, hsa-miR-3127-3p, hsa-miR-3190-3p, hsa-miR-330-3p, hsa-miR-34a-5p, hsa-miR-3609, hsa-miR-3646, hsa-miR-3689d, hsa-miR-376a-2-5p, hsa-miR-3935, hsa-miR-421, hsa-miR-4280, hsa-miR-4534, hsa-miR-4635, hsa-miR-4796-3p, hsa-miR-4802-5p, hsa-miR-5004-3p, hsa-miR-519d-3p,
hsa-miR-526b-3p, hsa-miR-548ah-5p, hsa-miR-548c-3p, hsa-miR-5582-3p, hsa-miR-5590-3p, hsa-miR-570-3p, hsa-miR-6077, hsa-miR-6126, hsa-miR-6134, hsa-miR-6511a-5p, hsa-miR-665, hsa-miR-6734-3p, hsa-miR-6756-3p, hsa-miR-6826-3p, hsa-miR-6832-3p, hsa-miR-6840-3p, hsa-miR-6851-5p, hsa-miR-6864-5p, hsa-miR-6880-5p, hsa-miR-7-5p, hsa-miR-7847-3p, hsa-miR-7850-5p, hsa-miR-8082, hsa-miR-93-5p

microRNA set: dendrite extension (GO:0097484)
